Gene set: specification
Species: Homo sapiens
Database: Harmonizome dataset GeneRIF Biological Term Annotations
Set type: biological term
Association: gene-biological term associations from literature-supported statements describing functions of genes
Measurement: association by literature curation

Genes (69):
- APP (amyloid beta precursor protein)
- ARX (aristaless related homeobox)
- CCR9 (C-C motif chemokine receptor 9)
- CDX2 (caudal type homeobox 2)
- CTNNB1 (catenin beta 1)
- DBH (dopamine beta-hydroxylase)
- ECT2 (epithelial cell transforming 2)
- EGFR (epidermal growth factor receptor)
- EOMES (eomesodermin)
- ETV6 (ETS variant transcription factor 6)
- EWSR1 (EWS RNA binding protein 1)
- FLI1 (Fli-1 proto-oncogene, ETS transcription factor)
- GATA6 (GATA binding protein 6)
- GCG (glucagon)
- GLI1 (GLI family zinc finger 1)
- HHEX (hematopoietically expressed homeobox)
- HNF4A (hepatocyte nuclear factor 4 alpha)
- HOPX (HOP homeobox)
- INHBA (inhibin subunit beta A)
- ISL1 (ISL LIM homeobox 1)
- KMT2A (lysine methyltransferase 2A)
- LEFTY1 (left-right determination factor 1)
- LEFTY2 (left-right determination factor 2)
- LHX2 (LIM homeobox 2)
- MIR125A (microRNA 125a)
- MIR125B2 (microRNA 125b-2)
- MIR150 (microRNA 150)
- MIR200C (microRNA 200c)
- MIR302A (microRNA 302a)
- MIR499A (microRNA 499a)
- MIR96 (microRNA 96)
- NANOG (Nanog homeobox)
- NFKB1 (nuclear factor kappa B subunit 1)
- NKX2-1 (NK2 homeobox 1)
- NODAL (nodal growth differentiation factor)
- NOTCH1 (notch receptor 1)
- NOTCH3 (notch receptor 3)
- NR2F2 (nuclear receptor subfamily 2 group F member 2)
- NR4A2 (nuclear receptor subfamily 4 group A member 2)
- OLIG1 (oligodendrocyte transcription factor 1)
- OLIG2 (oligodendrocyte transcription factor 2)
- PARP3 (poly(ADP-ribose) polymerase family member 3)
- PAX3 (paired box 3)
- PAX6 (paired box 6)
- PHOX2B (paired like homeobox 2B)
- PITX3 (paired like homeodomain 3)
- PLK1 (polo like kinase 1)
- POU1F1 (POU class 1 homeobox 1)
- POU5F1 (POU class 5 homeobox 1)
- PTK2 (protein tyrosine kinase 2)
- REST (RE1 silencing transcription factor)
- RUNX2 (RUNX family transcription factor 2)
- SHH (sonic hedgehog signaling molecule)
- SMAD2 (SMAD family member 2)
- SOX17 (SRY-box transcription factor 17)
- SOX2 (SRY-box transcription factor 2)
- SOX6 (SRY-box transcription factor 6)
- SPDEF (SAM pointed domain containing ETS transcription factor)
- STAT6 (signal transducer and activator of transcription 6)
- SYP (synaptophysin)
- TRIM11 (tripartite motif containing 11)
- UBE3A (ubiquitin protein ligase E3A)
- VAMP2 (vesicle associated membrane protein 2)
- VEGFA (vascular endothelial growth factor A)
- VSX1 (visual system homeobox 1)
- VSX2 (visual system homeobox 2)
- WNT11 (Wnt family member 11)
- WNT3A (Wnt family member 3A)
- ZEB1 (zinc finger E-box binding homeobox 1)
